Relations of Homo sapiens WFDC11 in curated interaction databases, through Pathway Commons

WFDC11 interacts with APP (BioGRID) [PMID 33961781]; ATE1 (BioGRID) [PMID 33961781]; ATP12A (BioGRID) [PMID 33961781]; GAS6 (BioGRID) [PMID 33961781]; HKDC1 (BioGRID) [PMID 33961781]; LMLN (BioGRID) [PMID 33961781]; LRRC1 (BioGRID) [PMID 33961781]; MCM9 (BioGRID) [PMID 33961781]; MCMBP (BioGRID) [PMID 33961781]; MROH1 (BioGRID) [PMID 33961781]; PLXNA2 (BioGRID) [PMID 33961781]; PPM1A (BioGRID) [PMID 33961781]; SLC25A14 (BioGRID) [PMID 33961781]; TUBA1A (BioGRID) [PMID 33961781]; TUBB (BioGRID) [PMID 33961781]; TUBB3 (BioGRID) [PMID 33961781]; TUBB8 (BioGRID) [PMID 33961781]; ZNG1A (BioGRID) [PMID 33961781].